# maternal mRNA clearance

Organism: Mus musculus
Source: Gene Ontology annotations
Aspect: biological process
Evidence codes: IMP mutant phenotype

The chemical reactions and pathways resulting in the clearance of maternal mRNA transcripts from the zygote as part of the maternal-to-zygote transition in gene expression.

Genes annotated directly (1):
- Lsm14b (LSM family member 14B): involved in, IMP PMID:37889087

Identifier: GO:0141065
Synonyms: maternal mRNA degradation; maternal transcript clearance; maternal transcript degradation
Parent terms: is a mRNA catabolic process; part of maternal-to-zygotic transition of gene expression
